Organism: Candida albicans SC5314
Source: Gene Ontology annotations
Aspect: molecular function
Evidence codes: IBA biological aspect of ancestor

Genes annotated directly (1):
- GDI1 (Gdi1p): enables, IBA

GO term: Rab GDP-dissociation inhibitor activity
Prevents the dissociation of GDP from the small GTPase Rab, thereby preventing GTP from binding.
Identifier: GO:0005093
Parent terms: is a GDP-dissociation inhibitor activity
